Transcription factor: MBNL2 (muscleblind like splicing regulator 2)
Species: Homo sapiens
Database: ChEA3 tissue library, skin
Content: genes co-expressed with the factor in samples of this tissue

Co-expressed genes (300):
TAPT1, PCMTD1, CPEB2, CLCN3, HIPK1, SIAH1, KMT2E, CH507-9B2.9, FBXW7, PPP1R2, ID4, RAB14, MAP4K5, CLDN8, NAB1, PDCD4, NEBL, CD1A, AADACL2, AFTPH, ZNF273, OTUD1, CLPX, GATM, RAB6A,
PLEKHF2, CA13, FAM135A, RAB1A, NPY1R, ANKRD46, BTC, LRRC1, CCDC152, CD9, POLR2M, MYLK4, TRA2A, MAP3K1, CLINT1, P2RY14, PPP4R3A, CHPT1, CNTNAP3B, TMEM168, VPS36, STXBP3, NPTN, BCL11B, CD1E,
ZC2HC1A, GIPC2, SLC15A1, ENDOU, RP11-569G9.7, SMIM14, MAF, L3MBTL4, CLEC2A, MKRN1, CDC37L1, RNF149, RETREG1, TFAP2C, NDUFA5, KIF21A, N4BP2L1, HAL, MTHFD2L, PREPL, EGLN1, ZFAND6, PLEKHA1, PHYHIPL, HYCC2,
TPRG1, SLC22A3, GAN, RIOX2, CTD-2287O16.1, SPAG16, MYB, YTHDC1, ZBTB18, MPP7, SLC22A5, USP6, GLCCI1, TMEM106B, MEAF6, YPEL2, P2RY1, NDFIP2, GCH1, RMND5A, RP11-35D5.4, TNFRSF19, REST, C11orf71, RERGL,
AC025335.1, TNFRSF13C, SH3BP2, CPEB3, PANK1, ARHGEF35, AXIN2, KIF13A, TANC1, ZC3H11A, ZBTB43, LRIG2, OTUD7A, MRFAP1L1, SLC19A2, TMPRSS11GP, GLTP, ZNF548, RALA, IL33, XK, AFF1, FAM153B, TSPAN13, EVI5,
GJA1, HOOK3, ANGPTL5, CUL4A, CILK1, EPS15, KLRF2, ACADL, YTHDC2, MAT2B, SRRM1, CCL15-CCL14, CMPK1, CDC42SE2, HECA, PRRC1, BPIFC, TMEM65, MOB1B, ARHGAP12, PSMD5, PPM1B, ATP7A, ZNF677, NFIB,
PCDHB4, NUDT4, GABARAPL2, SHTN1, SLC28A3, LEPR, H3-3A, FEM1B, RAB40B, H3-3B, YTHDF2, FAM76B, RPL23, NMNAT3, ATAD2B, ARAP2, IPMK, PCDHB14, DLG2, TULP4, MMD, ARL5A, BCL11A, RCOR3, ITM2B,
FAM153A, ITM2A, LSM14A, TRIT1, LMBRD2, MBTD1, RORA, SASH1, FBXO3, GRIP1, TIFA, LMBRD1, LRATD1, ZFP14, NAP1L2, SLC49A4, SH3D19, ITPRID2, UVSSA, SRGAP2C, RWDD4, RAB3D, CCL14, USP32P1, RAB11A,
NIPAL1, TRAPPC6B, BRWD3, ADTRP, MYO6, EIF4E, KL, SRSF2, NFIA, AP1AR, LDLRAD3, FAM204A, PAQR3, TMEM9B, MANSC1, TUSC1, HIPK3, ARGLU1, RUNDC3B, MREG, TET3, PCF11, CLIP4, FAM13C, ALG13,
CNTD1, ETV3, ZNF431, PLA2G4D, CLDN16, SLITRK2, PPP6C, OARD1, GALNT1, LRRC75A, PPP3CB, STK24, TSPAN8, GCA, PRKAA1, PEX11B, PPP1R14C, GRAMD1C, SMNDC1, ANKRD62P1, ZNRF2, C5orf46, SS18L1, KRT77, ZRANB2,
CTDSPL2, SERPINB13, CLIP1, RAB10, ETFBKMT, CLDND1, BCAP29, TTC32, SLC16A10, ABI1, CTD-2290C23.1, GLB1L3, IKZF5, GTF2IP1, CLEC5A, RALYL, C2orf69, GRHL2, PCMTD2, PPM1L, SMIM13, RP11-504P24.3, ZBTB6, MDFIC, UBE4B,
PJA2, SEPSECS, KLF5, MPZL3, TUFT1, AL928654.7, ELMOD1, LNPK, GSTA4, DAPL1, MAFB, EEF1AKMT2, IQANK1, ZDHHC21, REEP1, RTN1, PTGDR, UBE2E2, SLC9C1, RASA2, RAB21, PERP, ZNF224, NHLRC2, OR7E28P
